# superpathway of sulfur amino acid biosynthesis (Saccharomyces cerevisiae)

Organism: Saccharomyces cerevisiae
Source: YeastCyc, ConsensusPathDB

Genes (14):
STR3, MET17, MET10, YML082W, TRX2, CYS4, MET16, MET14, MET2, STR2, MET3, TRX3, MET5, TRX1
